HES1 (Homo sapiens): relations recorded in MSigDB transcription factor motif sets

HES1 has its expression controlled by AHR; CUX1; GATA1; HSF1; ITGAL; MAZ; MEF2A; NR1H4; PAX4; PBX1; PCBP1; REST; RFX1; RXRA.